GO0043281 regulation of cysteine type endopeptidase activity involved in apoptotic process
Mus musculus, miEAA, miRWalk GO mature

microRNAs (6):
- mmu-miR-134-5p
- mmu-miR-340-5p
- mmu-miR-7b-5p
- mmu-miR-425-5p
- mmu-miR-124-3p
- mmu-miR-17-5p
